Chancroid
Homo sapiens, Enrichr library Rare Diseases AutoRIF ARCHS4 Predictions

Set type: genes associated with a disease
Resource: https://amp.pharm.mssm.edu/geneshot/

Genes (200):
AP5B1, EHBP1L1, ARHGAP27, HCLS1, ELL, TYROBP, ARHGAP9, TNIP1, CORO7, TGFB1, EMILIN2, PPP1R18, RPS6KA1, HLA-A, NCF2, CYBA, SIGLEC14, NCF1C, IRF9, ADA2, FCER1G, FERMT3, NCF4, SIPA1, AMPD3,
RASSF5, PLEKHO2, TLR8, LRRC25, CSK, ARHGEF1, SIRPA, MYO9B, TNFRSF1B, ARHGAP25, CYTH4, ITGAX, OGFR, SPI1, PLCB2, SIGLEC5, HLA-B, TFEB, LITAF, HLA-C, ALOX5, ACSL1, SIGLEC1, CD300LB, GRN,
GNAI2, EHD1, NINJ1, FGR, PIK3AP1, ZC3H12A, TAP1, RAC2, WIPF1, STAT5A, IL17RA, PRKCD, ARAP1, LYN, AKNA, SLC43A2, PLEKHO1, SIGLEC9, APBB1IP, CORO1A, EVI2B, IL10RA, HK3, LAPTM5, CEBPB,
GRAMD1A, HLA-E, SMAP2, LILRB4, AOAH, ADGRE2, STX11, TNFAIP2, NPL, ARHGAP45, ARPC1B, CD53, CTSS, MYO1G, CD4, LILRB2, ADAM8, APOBR, CD68, NFAM1, ZDHHC18, CTSZ, SLC15A3, NCF1, PPM1M,
SHKBP1, NCF1B, FPR1, CSF2RB, GRK2, TNFRSF14, ADORA2A, ARHGAP30, MYD88, MAN2B1, CCR1, MOB3C, NOD2, PTPN6, PARVG, HCK, GPR84, UNC93B1, TOM1, MPEG1, AQP9, LILRA6, NCKAP1L, PIK3CD, WAS,
BCL3, MOB3A, PTAFR, GRK6, TBXAS1, RHOG, NADK, LILRB1, HELZ2, CDC42SE1, RNF19B, ELF4, STXBP2, MGAT1, GMIP, THEMIS2, VASP, PILRA, PIK3R5, CYTH1, NFKB1, IL6R, GPR132, PSTPIP1, LCP2,
IRF1, RIN3, TRAF1, FMNL1, NLRC5, ABTB1, IFNGR2, C5AR1, VAV1, NFKB2, DHX58, OSCAR, RELB, IFI30, DPEP2, MYO1F, MX2, LGALS9, SH3BP1, LCP1, CCR5, TRIM25, IRF5, GBP2, EFHD2,
SQOR, SBNO2, ICAM1, TCIRG1, ICAM3, SELPLG, TLR2, ARRB2, ARHGAP4, STAT6, CLEC4E, LSP1, FCGRT, TYMP, VSIR, SECTM1, ADGRE5, TYK2, PARP10, DOK3, GPSM3, LILRB3, FGD3, DOCK2, STK40
